Disease: adrenal cortical adenoma
Species: Mus musculus
Database: Alliance of Genome Resources disease annotations
Description: An adrenal adenoma that is a benign tumor of the adrenal cortex.
Identifier: DOID:0050891
Synonyms: adrenal cortical adenomas; adrenocortical adenoma; adrenocortical adenomas; Conn's disease; Conn Adenoma; Conn adenomas
Parent terms: is a adrenal adenoma; is a Adrenal Cortex Neoplasms
Evidence codes: IEA electronic annotation

Associated genes (3):
- Cyp11b1 (cytochrome P450, family 11, subfamily b, polypeptide 1): marker via orthology, IEA based on CYP11B1 (Hsa), CYP11B2 (Hsa)
- Cyp11b2 (cytochrome P450, family 11, subfamily b, polypeptide 2): marker via orthology, IEA based on CYP11B1 (Hsa), CYP11B2 (Hsa)
- Prkaca (protein kinase, cAMP dependent, catalytic, alpha): implicated via orthology, IEA based on PRKACA (Hsa)
